Regulon: BEH2 binding targets
Species: Arabidopsis thaliana
Database: Plant Cistrome DAP-seq (O'Malley et al. 2016)
Family: BZR
Product: BES1/BZR1 homolog 2
GEO sample: GSM1925158
Assay: DAP-seq on PCR-amplified, unmethylated leaf genomic DNA
Peaks: 275
Target rule: peak summit from 1,000 bp upstream to 200 bp downstream of the gene start

Genes with a peak near their start (124):
ABIL1, AHL18, ASL1, AT1G09665, AT1G12250, AT1G18360, AT1G18735, AT1G21975, AT1G27700, AT1G27710, AT1G46696, AT1G47970, AT1G63720, AT1G64140, AT1G64142, AT1G65920, AT1G68110, AT1G76220, AT2G01010, AT2G01020, AT2G01021, AT2G01023, AT2G08986, AT2G16230, AT2G16240,
AT2G16245, AT2G16586, AT2G29510, AT2G37880, AT2G38660, AT2G38820, AT2G42920, AT2G43140, AT2G45685, AT3G03890, AT3G05980, AT3G07250, AT3G11150, AT3G11770, AT3G13510, AT3G16350, AT3G18210, AT3G18215, AT3G41762, AT3G41979, AT3G45450, AT3G48230, AT3G57890, AT3G59490, AT3G59500,
AT4G00030, AT4G07950, AT4G15620, AT4G16146, AT4G21010, AT4G21020, AT4G22180, AT4G29410, AT5G02730, AT5G02740, AT5G03995, AT5G05965, AT5G05985, AT5G10340, AT5G12090, AT5G16120, AT5G16140, AT5G16800, AT5G19810, AT5G22580, AT5G42957, AT5G42960, AT5G47610, AT5G51340, AT5G52430,
AT5G57785, AT5G65300, AT5G66080, AT5G66090, AtS40-3, BEH2, BRG3, BTI3, CCP2, CKX5, CSLG2, DES-1-LIKE, DFB, EDM2, FEZ, FHL, GAUT7, HCF106, HTA8, ITPK1, LBD31, LCD1, MIPS1, MIR164c, MIR396b,
MTP11, NAC102, PEI1, PGLCT, PRA1.A2, RABA2b, RABA5E, RbcX1, RNEE/G, RPL23AA, RVE8, SD3, SDH2-3, SIR, SMO2-1, SMO2-2, SWI1, TOPP3, TOPP7, TOZ, TPPI, TPR15, UGT73B4, UVI4-LIKE
